AIYL
Caenorhabditis elegans, Alliance of Genome Resources curated wild-type expression

Amphid interneuron

Identifier: WBbt:0003963
Parent terms: is a AIY; is a head neuron; is a embryonic cell; part of ventral ganglion (post)

Genes expressed here (126):
- ceh-74 (Homeobox domain-containing protein): (L4 larva Ce, in situ reporter) PMID:32814896
- chts-1 (EGF-like domain-containing protein;Peritrophic membrane chitin binding protein): (Nematoda Life Stage, in situ reporter) PMID:15177025
- glc-3 (Ig-like domain-containing protein): (Nematoda Life Stage, in situ reporter) PMID:33428618; (Nematoda Life Stage, in situ reporter) PMID:33378642; 1 more
- ceh-30 (Homeobox protein ceh-30): (L4 larva Ce, in situ reporter) PMID:32814896
- drn-1 (GTP-binding protein drn-1): (Nematoda Life Stage, in situ reporter) PMID:15177025
- nhx-1 (Sodium/hydrogen exchanger): (Nematoda Life Stage, in situ reporter) PMID:15177025
- kal-1 (WAP-type 'four-disulfide core): (Nematoda Life Stage, in situ reporter) PMID:11983919; (Nematoda Life Stage, in situ reporter) PMID:11493519
- glc-4 (Glutamate-gated ChLoride channel): (Nematoda Life Stage, in situ reporter) PMID:33428618
- flp-1 (SQPNFLRF-amide): (Nematoda Life Stage, in situ reporter) PMID:15236235
- lgc-35 (Gamma-aminobutyric acid receptor subunit beta): (Nematoda Life Stage, in situ reporter) PMID:25673867
- siah-1 (E3 ubiquitin-protein ligase siah-1): (Nematoda Life Stage, in situ reporter) PMID:15177025
- snb-1 (Synaptobrevin-1): (Nematoda Life Stage, in situ reporter) PMID:15177025
- atg-9 (Autophagy-related protein 9): (Nematoda Life Stage, in situ reporter) PMID:27396362
- gar-2 (G-protein coupled receptors family 1 profile domain-containing protein;Muscarinic acetylcholine receptor gar-2): (Nematoda Life Stage, in situ reporter) PMID:15177025
- lin-11 (Protein lin-11): (Nematoda Life Stage, in situ reporter) PMID:12883006
- F16C3.1 (G-protein coupled receptors family 1 profile domain-containing protein): (Nematoda Life Stage, in situ reporter) PMID:15177025
- npr-14 (G-protein coupled receptors family 1 profile domain-containing protein): (Nematoda Life Stage, in situ reporter) PMID:15177025
- cho-1 (High-affinity choline transporter 1): (Nematoda Life Stage, in situ reporter) PMID:26705699; (Nematoda Life Stage, in situ reporter) PMID:33378642
- bus-18 (Lysophosphatidylinositol acyltransferase 10): (Nematoda Life Stage, in situ reporter) PMID:20668164
- npr-35 (G-protein coupled receptors family 1 profile domain-containing protein): (Nematoda Life Stage, in situ reporter) PMID:15177025
- lgc-27 (Neurotransmitter-gated ion-channel ligand-binding domain-containing protein): (Nematoda Life Stage, in situ reporter) PMID:15177025
- des-2 (Acetylcholine receptor DES-2-like protein;Acetylcholine receptor subunit alpha-type des-2): (Nematoda Life Stage, in situ reporter) PMID:15177025
- mig-10 (Abnormal cell migration protein 10): (Nematoda Life Stage, in situ reporter) PMID:22451697; (Nematoda Life Stage, in situ reporter) PMID:23028145
- skn-1 (BZIP domain-containing protein;Protein skinhead-1): (Nematoda Life Stage, in situ reporter) PMID:28459841
- srab-3 (Serpentine Receptor, class AB (class A-like)): (Nematoda Life Stage, in situ reporter) PMID:29293491
- octr-1 (G-protein coupled receptors family 1 profile domain-containing protein): (Nematoda Life Stage, in situ reporter) PMID:18057198
- mig-32 (Polycomb group RING finger protein 3 homolog mig-32): (all stages Ce, in situ reporter) PMID:35604893
- pes-7 (Calponin-homology (CH) domain-containing protein): (Nematoda Life Stage, in situ reporter) PMID:32101740
- ceh-88 (Homeobox domain-containing protein): (L4 larva Ce, in situ reporter) PMID:32814896
- ckr-2 (G-protein coupled receptors family 1 profile domain-containing protein): (Nematoda Life Stage, in situ reporter) PMID:15177025
- lat-1 (Latrophilin-like protein 1): (Nematoda Life Stage, in situ reporter) PMID:15177025
- ceh-10 (Homeobox protein ceh-10): (L4 larva Ce, in situ reporter) PMID:32814896; (Nematoda Life Stage, in situ reporter) PMID:19386265; 1 more
- srx-14 (7TM GPCR serpentine receptor class x (Srx) domain-containing protein): (Nematoda Life Stage, in situ reporter) PMID:29293491
- wrk-1 (Ig-like domain-containing protein): (Nematoda Life Stage, in situ reporter) PMID:17027485; (Nematoda Life Stage, in situ reporter) PMID:19341471; 1 more
- F54E4.4 (ShKT domain-containing protein): (Nematoda Life Stage, in situ reporter) PMID:15177025
- frpr-18 (FMRFamide peptide receptor frpr-18): (Nematoda Life Stage, in situ reporter) PMID:27585848
- abi-1 (SH3 domain-containing protein): (Nematoda Life Stage, immunohistochemistry) PMID:19168673
- ceh-23 (Homeobox protein ceh-23): (Nematoda Life Stage, in situ reporter) PMID:15177025; (L4 larva Ce, expression assay) PMID:32814896
- sri-1 (Serpentine Receptor, class H): (Nematoda Life Stage, in situ reporter) PMID:29293491; (Nematoda Life Stage, in situ reporter) PMID:33378642
- ser-2 (G-protein coupled receptors family 1 profile domain-containing protein;Tyramine receptor Ser-2): (Nematoda Life Stage, in situ reporter) PMID:14568548; (Nematoda Life Stage, in situ reporter) PMID:33378642; 2 more
- aho-3 (Alpha/beta hydrolase domain-containing protein aho-3): (Nematoda Life Stage, in situ reporter) PMID:22512337; (Nematoda Life Stage, in situ reporter) PMID:15177025
- lgc-38 (Gamma-aminobutyric acid receptor subunit beta): (Nematoda Life Stage, in situ reporter) PMID:27740909; (Nematoda Life Stage, in situ reporter) PMID:15177025
- zfh-2 (Zinc Finger and Homeobox;Zinc finger homeobox protein 4;Zinc finger protein): (L4 larva Ce, expression assay) PMID:32814896
- ocr-2 (Ion transport domain-containing protein): (Nematoda Life Stage, in situ reporter) PMID:33378642
- unc-17 (Vesicular acetylcholine transporter unc-17): (Nematoda Life Stage, in situ reporter) PMID:33378642; (Nematoda Life Stage, in situ reporter) PMID:26705699
- jnk-1 (Stress-activated protein kinase jnk-1): (Nematoda Life Stage, in situ reporter) PMID:15177025
- efn-2 (Ephrin RBD domain-containing protein): (Nematoda Life Stage, in situ reporter) PMID:23979582
- aex-2 (G-protein coupled receptor aex-2): (Nematoda Life Stage, in situ reporter) PMID:35748387
- R10H10.4 (DUF3149 domain-containing protein): (Nematoda Life Stage, in situ reporter) PMID:15177025
- ceh-100 (Homeobox domain-containing protein): (L4 larva Ce, expression assay) PMID:32814896
- dop-5 (G-protein coupled receptors family 1 profile domain-containing protein): (Nematoda Life Stage, in situ reporter) PMID:27984591
- flp-18 (SVPGVLRF-amide 3): (Nematoda Life Stage, in situ reporter) PMID:35239681; (Nematoda Life Stage, in situ reporter) PMID:14555955; 2 more
- nlp-58 (Neuropeptide-Like Protein): (Nematoda Life Stage, in situ reporter) PMID:33945998
- atg-2 (Autophagy-related protein 2): (Nematoda Life Stage, in situ reporter) PMID:27396362
- hlh-16 (BHLH domain-containing protein): (Nematoda Life Stage, in situ reporter) PMID:21737278
- dmsr-1 (G-protein coupled receptor dmsr-1): (Nematoda Life Stage, in situ reporter) PMID:28094002
- dop-2 (Dopamine receptor 2): (Nematoda Life Stage, in situ reporter) PMID:33378642
- nlp-15 (Neuropeptide-Like Protein): (Nematoda Life Stage, in situ reporter) PMID:15177025
- nssp-64 (neuronal small secreted protein): (Nematoda Life Stage, in situ reporter) PMID:15177025
- frpr-3 (G-protein coupled receptors family 1 profile domain-containing protein): (Nematoda Life Stage, in situ reporter) PMID:30146306
- glr-4 (GLutamate Receptor family (AMPA)): (Nematoda Life Stage, in situ reporter) PMID:33378642
- mgl-1 (G-protein coupled receptors family 3 profile domain-containing protein;putative metabotropic glutamate receptor mgl-1): (Nematoda Life Stage, in situ reporter) PMID:28807780; (Nematoda Life Stage, in situ reporter) PMID:15177025
- cam-1 (Tyrosine-protein kinase receptor cam-1): (Nematoda Life Stage, in situ reporter) PMID:10556063
- tpst-1 (Protein-tyrosine sulfotransferase A): (Nematoda Life Stage, in situ reporter) PMID:15177025
- ceh-44 (Homeobox protein cut-like ceh-44): (L4 larva Ce, expression assay) PMID:32814896
- dkf-2 (Serine/threonine-protein kinase dkf-2): (Nematoda Life Stage, in situ reporter) PMID:19671928
- txt-19 (transcellular chaperone signaling (x)cross tissue): (Nematoda Life Stage, in situ reporter) PMID:15177025
- unc-9 (Innexin;Innexin unc-9): (Nematoda Life Stage, in situ reporter) PMID:19621339
- daf-16 (Forkhead box protein O): (Nematoda Life Stage, in situ reporter) PMID:22069193
- zag-1 (Zinc finger E-box-binding homeobox protein zag-1): (L4 larva Ce, in situ reporter) PMID:32814896
- mod-1 (Serotonin-gated chloride channel mod-1): (Nematoda Life Stage, in situ reporter) PMID:22491324; (Nematoda Life Stage, in situ reporter) PMID:19193891; 1 more
- spat-3 (E3 ubiquitin-protein ligase RING2 homolog spat-3): (Nematoda Life Stage, in situ reporter) PMID:35604893
- ceh-41 (Homeobox domain-containing protein): (L4 larva Ce, in situ reporter) PMID:32814896
- lin-14 (Protein lin-14): (Nematoda Life Stage, in situ reporter) PMID:15177025
- inx-19 (Innexin-19): (Nematoda Life Stage, in situ reporter) PMID:17512411; (Nematoda Life Stage, in situ reporter) PMID:23093425
- ceh-58 (Homeobox domain-containing protein): (L4 larva Ce, expression assay) PMID:32814896
- ncx-1 (Calx-beta domain-containing protein): (Nematoda Life Stage, in situ reporter) PMID:23893482
- tex-2 (SMP-LTD domain-containing protein): (Nematoda Life Stage, in situ reporter) PMID:15177025
- ceh-38 (Homeobox protein ceh-38;One cut domain family member): (L4 larva Ce, in situ reporter) PMID:32814896
- gcy-1 (Receptor-type guanylate cyclase gcy-1): (Nematoda Life Stage, in situ reporter) PMID:16547101
- trx-2 (Thioredoxin;putative thioredoxin-2): (Nematoda Life Stage, in situ reporter) PMID:22220943
- del-4 (Amiloride-sensitive sodium channel): (Nematoda Life Stage, in situ reporter) PMID:29301909
- ZK757.1 (uncharacterized protein): (Nematoda Life Stage, in situ reporter) PMID:15177025
- cdc-42 (Cell division control protein 42 homolog): (Nematoda Life Stage, in situ reporter) PMID:32101740
- ncs-1 (Neuronal calcium sensor 1): (Nematoda Life Stage, in situ reporter) PMID:11343658; (Nematoda Life Stage, in situ reporter) PMID:28143932
- lgc-46 (putative ligand-gated ion channel 46): (Nematoda Life Stage, in situ reporter) PMID:15177025
- ceh-82 (Homeobox domain-containing protein): (L4 larva Ce, in situ reporter) PMID:32814896
- cnb-1 (EF-hand domain-containing protein;Protein phosphatase 2B regulatory subunit cnb-1): (Nematoda Life Stage, in situ reporter) PMID:11879652
- T19C4.5 (GLOBIN domain-containing protein): (Nematoda Life Stage, in situ reporter) PMID:15177025
- sri-12 (G protein-coupled receptor): (Nematoda Life Stage, in situ reporter) PMID:29293491
- npr-11 (Putative neuropeptide Y receptor 11): (Nematoda Life Stage, in situ reporter) PMID:20364145
- kin-29 (Serine/threonine-protein kinase kin-29): (Nematoda Life Stage, in situ reporter) PMID:11832225
- pll-1 (Phosphoinositide phospholipase C): (Nematoda Life Stage, in situ reporter) PMID:15177025
- tax-6 (Serine/threonine-protein phosphatase 2B catalytic subunit): (Nematoda Life Stage, in situ reporter) PMID:11879652
- inx-7 (Innexin;Innexin-7): (Nematoda Life Stage, in situ reporter) PMID:19621339
- ceh-89 (Homeodomain-only protein): (L4 larva Ce, expression assay) PMID:32814896
- lin-41 (Protein lin-41): (Nematoda Life Stage, expression assay) PMID:35622497
- str-102 (Serpentine receptor class r-10): (Nematoda Life Stage, in situ reporter) PMID:29293491
- ceh-48 (One cut domain family member): (L4 larva Ce, in situ reporter) PMID:32814896
- lin-39 (Homeobox protein lin-39): (L4 larva Ce, in situ reporter) PMID:32814896; (Nematoda Life Stage, in situ reporter) PMID:35226663
- dop-6 (G-protein coupled receptors family 1 profile domain-containing protein): (Nematoda Life Stage, in situ reporter) PMID:33378642
- cfz-2 (Frizzled-2): (Nematoda Life Stage, in situ reporter) PMID:29962933
- sra-11 (Serpentine receptor class alpha-11): (Nematoda Life Stage, in situ reporter) PMID:15177025; (Nematoda Life Stage, in situ reporter) PMID:29293491; 3 more
- inx-1 (Innexin): (Nematoda Life Stage, in situ reporter) PMID:19621339
- vab-2 (Ephrin RBD domain-containing protein): (Nematoda Life Stage, in situ reporter) PMID:23979582
- pkc-1 (Protein kinase C;Protein kinase C-like 1B): (Nematoda Life Stage, in situ reporter) PMID:15920475
- acr-14 (AcetylCholine Receptor): (Nematoda Life Stage, in situ reporter) PMID:17612406; (Nematoda Life Stage, in situ reporter) PMID:15780142
- inx-18 (Innexin): (Nematoda Life Stage, expression assay) PMID:15177025
- exc-7 (RRM domain-containing protein): (newly molted young adult hermaphrodite Ce, expression assay) PMID:32550450
- hen-1 (HEsitatioN behavior): (Nematoda Life Stage, immunohistochemistry) PMID:12062106
- top-1 (DNA topoisomerase 1): (Nematoda Life Stage, in situ reporter) PMID:22452997
- B0207.7 (Protein kinase domain-containing protein): (Nematoda Life Stage, in situ reporter) PMID:15177025
- fax-1 (Nuclear hormone receptor family member fax-1): (Nematoda Life Stage, immunohistochemistry) PMID:16183052
- ttx-3 (LIM/homeobox protein ttx-3): (Nematoda Life Stage, in situ reporter) PMID:18316179; (Nematoda Life Stage, in situ reporter) PMID:9292724; 6 more
- alr-1 (Homeobox ARX homolog alr-1): (L4 larva Ce, in situ reporter) PMID:32814896
- unc-47 (Vesicular GABA transporter): (Nematoda Life Stage, in situ reporter) PMID:27740909
- nlg-1 (Carboxylesterase type B domain-containing protein;Neuroligin-1): (Nematoda Life Stage, in situ reporter) PMID:30559302; (Nematoda Life Stage, in situ reporter) PMID:20083577; 1 more
- Y40C5A.4 (G-protein coupled receptors family 1 profile domain-containing protein;GP-PDE domain-containing protein): (Nematoda Life Stage, in situ reporter) PMID:15177025
- ceh-39 (Homeobox protein ceh-39): (L4 larva Ce, in situ reporter) PMID:32814896
- ldb-1 (LIM domain-binding protein 1;LIM interaction domain-containing protein): (Nematoda Life Stage, in situ reporter) PMID:15177025
- ceh-21 (Homeobox protein ceh-21): (L4 larva Ce, in situ reporter) PMID:32814896
- grk-2 (G protein-coupled receptor kinase 2): (Nematoda Life Stage, in situ reporter) PMID:28968387
- ngn-1 (Helix-loop-helix protein ngn-1): (embryo Ce, in situ reporter) PMID:34854469
- coel-1 (Tubulin-specific chaperone cofactor E-like protein): (Nematoda Life Stage, in situ reporter) PMID:24098140
- sri-36 (Serpentine Receptor, class I): (Nematoda Life Stage, in situ reporter) PMID:29293491
- C16B8.4 (Fibronectin type-III domain-containing protein): (Nematoda Life Stage, in situ reporter) PMID:15177025
